# preputial gland

Organism: Homo sapiens
Source: Harmonizome dataset TISSUES Text-mining Tissue Protein Expression Evidence Scores
Set type: tissue
Association: protein-tissue associations from automated text-mining of biomedical literature
Measurement: association by text-mining

Any of the small glands at the base of the glans penis that secrete smegma. (BRENDA Tissue and Enzyme Source Ontology, BTO_0001111)

Genes (70):
- GUSB (glucuronidase beta)
- FAR1 (fatty acyl-CoA reductase 1)
- MC5R (melanocortin 5 receptor)
- RAB30 (RAB30, member RAS oncogene family)
- FAR2 (fatty acyl-CoA reductase 2)
- PCBP4 (poly(rC) binding protein 4)
- UACA (uveal autoantigen with coiled-coil domains and ankyrin repeats)
- MAB21L1 (mab-21 like 1)
- EDA2R (ectodysplasin A2 receptor)
- MOGAT1 (monoacylglycerol O-acyltransferase 1)
- MAB21L2 (mab-21 like 2)
- ATP2C2 (ATPase secretory pathway Ca2+ transporting 2)
- FUCA2 (alpha-L-fucosidase 2)
- LPO (lactoperoxidase)
- FOXE3 (forkhead box E3)
- WNT9A (Wnt family member 9A)
- FUCA1 (alpha-L-fucosidase 1)
- FADS2 (fatty acid desaturase 2)
- POMC (proopiomelanocortin)
- DNASE2 (deoxyribonuclease 2, lysosomal)
- SCD5 (stearoyl-CoA desaturase 5)
- WNT9B (Wnt family member 9B)
- HSD17B1P1 (hydroxysteroid 17-beta dehydrogenase 1 pseudogene 1)
- AR (androgen receptor)
- CYP1B1 (cytochrome P450 family 1 subfamily B member 1)
- TNFRSF19 (TNF receptor superfamily member 19)
- ACP3 (acid phosphatase 3)
- SLC6A7 (solute carrier family 6 member 7)
- SOAT1 (sterol O-acyltransferase 1)
- MGLL (monoglyceride lipase)
- SCD (stearoyl-CoA desaturase)
- HSD3B1 (hydroxy-delta-5-steroid dehydrogenase, 3 beta- and steroid delta-isomerase 1)
- DPAGT1 (dolichyl-phosphate N-acetylglucosaminephosphotransferase 1)
- HOXD13 (homeobox D13)
- CYP1A1 (cytochrome P450 family 1 subfamily A member 1)
- CYP2B6 (cytochrome P450 family 2 subfamily B member 6)
- XPNPEP1 (X-prolyl aminopeptidase 1)
- FOXN1 (forkhead box N1)
- SIX3 (SIX homeobox 3)
- NR0B2 (nuclear receptor subfamily 0 group B member 2)
- HSD17B6 (hydroxysteroid 17-beta dehydrogenase 6)
- TGFBI (transforming growth factor beta induced)
- FOXA1 (forkhead box A1)
- HNF4A (hepatocyte nuclear factor 4 alpha)
- LORICRIN (loricrin cornified envelope precursor protein)
- KISS1R (KISS1 receptor)
- ESR1 (estrogen receptor 1)
- CTSB (cathepsin B)
- ATP2C1 (ATPase secretory pathway Ca2+ transporting 1)
- MAF (MAF bZIP transcription factor)
- DNASE1 (deoxyribonuclease 1)
- MGAT4C (MGAT4 family member C)
- RNASE1 (ribonuclease A family member 1, pancreatic)
- ATG5 (autophagy related 5)
- APC (APC regulator of Wnt signaling pathway)
- STAT5A (signal transducer and activator of transcription 5A)
- TRAF6 (TNF receptor associated factor 6)
- MADCAM1 (mucosal vascular addressin cell adhesion molecule 1)
- UGT1A6 (UDP glucuronosyltransferase family 1 member A6)
- APAF1 (apoptotic peptidase activating factor 1)
- PRDX5 (peroxiredoxin 5)
- MC4R (melanocortin 4 receptor)
- MRC1 (mannose receptor C-type 1)
- FLG (filaggrin)
- OAT (ornithine aminotransferase)
- RARS1 (arginyl-tRNA synthetase 1)
- H2AC20 (H2A clustered histone 20)
- H2AC19 (H2A clustered histone 19)
- H2AC18 (H2A clustered histone 18)
- UGT1A7 (UDP glucuronosyltransferase family 1 member A7)
